MP_INCREASED_SATELLITE_CELL_NUMBER
Mus musculus, MSigDB 2026.2.Mm, Mammalian Phenotype Ontology

greater number of unfused cells in muscle that play a role in muscle regeneration

Exact source: MP:0000730

Members (10):
- Sox15 (SRY (sex determining region Y)-box 15)
- Dusp6 (dual specificity phosphatase 6)
- Dmd (dystrophin, muscular dystrophy)
- 2310065F04Rik (RIKEN cDNA 2310065F04 gene)
- Myod1 (myogenic differentiation 1)
- Synm (synemin, intermediate filament protein)
- Gjd4 (gap junction protein, delta 4)
- Trim32 (tripartite motif-containing 32)
- Cav2 (caveolin 2)
- Fgf6 (fibroblast growth factor 6)
